Structure: SM3R.a
Species: Caenorhabditis elegans
Database: Alliance of Genome Resources curated wild-type expression
Description: post-embryonic cell of pedigree SM3R.a
Identifier: WBbt:0007346
Parent terms: is a post-embryonic cell

Genes expressed here (1):
- dig-1 (Mesocentin): (Nematoda Life Stage, in situ reporter) PMID:16887823
